cardiovascular diseases; hypertension
Homo sapiens, Harmonizome dataset GAD Gene-Disease Associations

disease cluster belonging to disease group cardiovascular (Genetic Association Database)

Set type: disease
Association: gene-disease associations curated from genetic association studies
Measurement: genetic association by data aggregation from genome-wide association and other genetic association studies

Genes (7):
- ACE (angiotensin I converting enzyme)
- ADRA1A (adrenoceptor alpha 1A)
- AGTR1 (angiotensin II receptor type 1)
- GCH1 (GTP cyclohydrolase 1)
- GNB3 (G protein subunit beta 3)
- MTHFR (methylenetetrahydrofolate reductase)
- TH (tyrosine hydroxylase)
